# Maternal hyperphenylalaninemia

Organism: Homo sapiens
Source: Enrichr library Rare Diseases AutoRIF ARCHS4 Predictions
Set type: genes associated with a disease
Resource: https://amp.pharm.mssm.edu/geneshot/

Genes (200):
A1BG, A1CF, AADAC, ABCB4, ABCC6, ABCG5, ABCG8, ACOT12, ACOX2, ACSM2A, ACSM2B, ACSM5, ADH1A, ADH1C, ADH4, ADH6, AFM, AGT, AGXT, AGXT2, AKR1C4, ALB, ALDH1L1, ALDH2, ALDH4A1,
ALDH6A1, AMBP, ANG, ANGPTL3, APCS, APOA2, APOA5, APOC1, APOC2, APOC3, APOC4, APOC4-APOC2, APOF, APOH, ARG1, ASGR1, ASGR2, BAAT, BHMT, BHMT2, C2, C2orf72, C3P1, C4A, C4BPA,
C4BPB, C5, C6, C8A, C8B, C9, CFB, CFHR1, CFHR2, CFHR3, CFHR5, CPB2, CPN1, CPN2, CYP2A6, CYP2B6, CYP2C18, CYP2C8, CYP2C9, CYP2D6, CYP2E1, CYP2J2, CYP3A5, CYP4A11, CYP4A22,
CYP4F2, CYP8B1, DAO, DIO1, DMGDH, DPYS, EHHADH, EPHX2, F10, F11, F12, F13B, F2, F7, F9, FETUB, FGA, FGB, FGG, FGL1, FMO3, FMO5, FTCD, G6PC1, GATM,
GBP7, GC, GJB1, GLYAT, GLYATL1, GYS2, HABP2, HAO1, HAO2, HGD, HGFAC, HMGCS2, HNF4A, HP, HPD, HPN, HPR, HPX, HRG, HSD17B6, INHBC, ITIH1, ITIH3, ITIH4, KNG1,
LGI3, MAOB, MASP2, MAT1A, MBL2, MLXIPL, MST1, MTND4P20, MTTP, MYORG, NAT2, NDRG2, NR1H4, NR1I2, OGDHL, ORM1, ORM2, PAH, PCSK6, PHYH, PIPOX, PLA2G12B, PLG, PLGLB2, PON1,
PROC, PRODH2, RBP4, RDH16, RGN, RP11-407N17.3, RP4-608O15.3, SAA4, SARDH, SDS, SEC16B, SELENOP, SEPTIN4, SERPINA1, SERPINA10, SERPINA11, SERPINA4, SERPINA7, SERPINC1, SERPIND1, SERPINF2, SLC10A1, SLC13A5, SLC22A1, SLC22A7,
SLC25A18, SLC25A47, SLC27A5, SLC28A1, SLC2A2, SLC38A3, SLCO1B1, SMLR1, SULT2A1, TAT, TDO2, TF, TM4SF5, TMEM176A, TMEM82, TMPRSS6, UGT1A1, UGT1A3, UGT1A4, UGT2B10, UGT2B15, UGT2B4, UGT2B7, UROC1, VTN
